activation of phospholipase C activity (GO:0007202)
Mus musculus, miEAA, GO Annotations indirect mature

microRNAs (32):
mmu-let-7b-5p, mmu-miR-1194, mmu-miR-124-3p, mmu-miR-126a-5p, mmu-miR-134-5p, mmu-miR-136-5p, mmu-miR-15a-5p, mmu-miR-17-5p, mmu-miR-181a-5p, mmu-miR-185-5p, mmu-miR-19b-3p, mmu-miR-24-3p, mmu-miR-26a-5p, mmu-miR-297a-5p, mmu-miR-297b-5p, mmu-miR-297c-5p, mmu-miR-301b-3p, mmu-miR-324-3p, mmu-miR-329-3p, mmu-miR-33-5p, mmu-miR-340-5p, mmu-miR-3473a, mmu-miR-362-3p, mmu-miR-374c-5p, mmu-miR-377-3p,
mmu-miR-466f-3p, mmu-miR-466i-3p, mmu-miR-669g, mmu-miR-694, mmu-miR-741-3p, mmu-miR-882, mmu-miR-9-5p
